microRNA set: DEx/H-box helicases activate type I IFN and inflammatory cytokines production
Species: Homo sapiens
Database: miEAA, miRPathDB Reactome mature

microRNAs (1):
hsa-miR-146a-5p
